# mediator complex (GO:0016592)

Organism: Mus musculus
Source: miEAA, GO Annotations indirect mature

microRNAs (83):
mmu-miR-5125, mmu-miR-1981-5p, mmu-miR-1199-5p, mmu-miR-3085-3p, mmu-miR-466m-5p, mmu-miR-466o-3p, mmu-miR-466f-3p, mmu-miR-466p-3p, mmu-miR-17-5p, mmu-miR-5101, mmu-miR-10b-5p, mmu-miR-339-5p, mmu-miR-34c-5p, mmu-miR-149-5p, mmu-miR-9-5p, mmu-miR-34a-5p, mmu-miR-466d-5p, mmu-miR-34b-5p, mmu-miR-3473d, mmu-miR-466b-3p, mmu-miR-1896, mmu-miR-466j, mmu-miR-298-5p, mmu-miR-335-3p, mmu-miR-363-5p,
mmu-miR-804, mmu-miR-146a-5p, mmu-miR-3069-5p, mmu-miR-466c-3p, mmu-miR-26a-5p, mmu-miR-674-5p, mmu-miR-1192, mmu-miR-466q, mmu-miR-129-5p, mmu-miR-1195, mmu-miR-10a-5p, mmu-miR-24-3p, mmu-miR-129-1-3p, mmu-miR-3065-5p, mmu-miR-3470a, mmu-miR-876-5p, mmu-miR-466e-3p, mmu-miR-188-3p, mmu-miR-431-5p, mmu-miR-466n-5p, mmu-miR-449a-5p, mmu-miR-742-3p, mmu-miR-449b, mmu-miR-495-3p, mmu-miR-1971,
mmu-miR-30e-5p, mmu-miR-466d-3p, mmu-miR-466l-5p, mmu-miR-466a-3p, mmu-miR-340-5p, mmu-miR-3089-5p, mmu-miR-466i-5p, mmu-miR-669m-5p, mmu-miR-669b-5p, mmu-miR-449c-5p, mmu-miR-129-2-3p, mmu-miR-290b-5p, mmu-miR-466k, mmu-miR-3057-3p, mmu-miR-124-3p, mmu-let-7b-5p, mmu-miR-1964-5p, mmu-miR-669e-5p, mmu-miR-669c-3p, mmu-miR-3110-5p, mmu-miR-466m-3p, mmu-miR-5134-5p, mmu-miR-709, mmu-miR-181a-5p, mmu-miR-466h-5p,
mmu-miR-297b-3p, mmu-miR-467f, mmu-miR-15a-5p, mmu-miR-3064-5p, mmu-miR-297a-5p, mmu-miR-669f-3p, mmu-miR-467g, mmu-miR-706
